insulin-like growth factor binding
Canis lupus familiaris, Gene Ontology annotations

Binding to an insulin-like growth factor, any member of a group of polypeptides that are structurally homologous to insulin and share many of its biological activities, but are immunologically distinct from it.

Identifier: GO:0005520
Synonyms: IGF binding
Parent terms: is a growth factor binding
Child terms with annotated genes: insulin-like growth factor I binding (6); insulin-like growth factor II binding (5)
Aspect: molecular function
Evidence codes: IEA electronic annotation

Genes annotated directly: enables, IEA (9):
- IGFBP3 (insulin like growth factor binding protein 3)
- IGFBP2 (insulin like growth factor binding protein 2)
- IGFBP7 (insulin like growth factor binding protein 7)
- IGF2R (insulin like growth factor 2 receptor)
- IGFBP6 (insulin like growth factor binding protein 6)
- KAZALD1 (Kazal type serine peptidase inhibitor domain 1)
- IGFBP5 (insulin like growth factor binding protein 5)
- IGFBP4 (insulin like growth factor binding protein 4)
- IGFBPL1 (insulin like growth factor binding protein like 1)

Further genes annotated to more specific terms (1):
ITGAV
